# Lymphoma_Islam02_11genes

Organism: Homo sapiens
Source: GeneSigDB
Tissue: Lymphoma
Study organism: Human
Platform: affy_HG-U95Av2
Source paper: PMID 11920564, Table31

Table 3. Genes differentially expressed in EBV transformed XLA1 B cells Atlas filter arrays were used

Genes (10):
BTG1, ITGAL, CD53, CD48, CD58, STAT1, MS4A1, LYN, PTPRF, POU2AF1
